GO0003847 1 alkyl 2 acetylglycerophosphocholine esterase activity
Mus musculus, miEAA, miRWalk GO mature

microRNAs (3):
mmu-miR-340-5p mmu-miR-149-5p mmu-miR-30e-5p
